Transcription factor: ZNF846 (zinc finger protein 846)
Species: Homo sapiens
Database: ChEA3 tissue library, other lower GI
Content: genes co-expressed with the factor in samples of this tissue

Co-expressed genes (300):
PTGR2, ACTR6, PTER, CD160, GLMN, DNAI4, AGBL3, RP11-64D22.1, ZNF100, IFT25, ANKRA2, GTF2H2, PPM1K, PDCL, XIAP, ZNF595, ZNF138, SEPTIN14, FRRS1, TIGD4, ZNF708, SLC25A30, ZNF501, ZNF597, UBE2Q2P2,
ZNF225, BBIP1, STX17, DGKE, PPIL3, SENP7, ZNF680, ASB14, JRKL, ZNF529, TRMT9B, NEK1, ZNF626, ZNF493, PIGB, STK32A, NR2C1, KBTBD6, ZNF559, ZFP30, SPDYA, ZNF14, RWDD3, MTBP, GPALPP1,
RP11-597D13.7, TAF1B, ERICH2, METTL4, FRA10AC1, U2SURP, DNM1L, SLFN12, ZNF525, MTHFD2L, EPPIN, PACRGL, NPFFR1, BMPR1B, SREK1, ZNF799, POLG2, MYNN, TDRD3, CHORDC1, KIAA1143, LRRC34, ANKRD45, ZNF486, ZWILCH,
BET1, SYT15, AC063976.7, NRG4, ZFP37, ZNF214, HMGB1, ELP2, ZNF658, TSLIG2, HELQ, PPIL4, FAM169A, ATG14, ZNF540, ZNF667, EMC2, GPR137C, MFAP3L, CEP112, AL354822.1, ARL6, EXOG, SOX5, CARF,
TXNDC16, RP11-255H23.2, RGS17, MTREX, PREPL, NAA35, ARGLU1, ZNF684, KRR1, RNF180, SLX4IP, TMEM167B, RUFY2, SPEF2, CLHC1, SMIM14, CHMP1B2P, ATG12, ZNF397, TXK, RGS22, ANGEL2, TRNT1, CDC37L1, BNIP3P17,
IFT81, RAD54B, AACSP1, SLC9C2, AC007000.10, KATNBL1, CEP290, CEP135, RP11-474D14.2, FAM227B, SPATA17, SRSF11, SMC5, MIS18BP1, ZC2HC1A, ALG10B, CCDC15, PRKAA2, VCPKMT, ZNF10, CTD-2623N2.3, MARK1, RP11-278C7.1, RP3-382I10.7, RABL3,
TRDMT1, IFT80, SLC30A8, ZNF564, CCDC39, IFT74, ZNF85, UFL1, CFAP44, ZNF527, LCA5L, B3GAT2, NAA16, GPR135, CACNB4, KCNE1, ZNF506, SUV39H2, ZNF586, B3GALNT1, CTD-2026D20.3, ZFP2, ZNF197, SPRY3, INSL4,
LIMS1, RBM25, AC079753.4, TAS2R20, ZNF253, DTWD1, FAM217A, RBMXL1, BNIP3P39, TRA2B, ZNF876P, TEC, ZNF439, UTP15, AC008914.1, MYRIP, MTERF3, ACADL, ZNF93, RP11-995C19.2, PFN1P2, MATCAP2, MIX23, RP13-210D15.8, PARPBP,
CCDC81, ING3, OTUD6B, TEX56P, TVP23B, SLC10A7, KCNMB3, RRN3P1, ETFRF1, SAMD13, RP11-678L1.1, ZNF726, TAF13, ZNF625, ZNF326, NDUFAF7, TLCD5, ZNF66, RP11-798G7.4, ZNF682, FAM151B, ZNF37BP, CEP85L, ERI2, CASP8,
RP11-586E1.1, ZNF107, CNTN3, BCAP29, INMT-MINDY4, PMS1, SAXO6, TIMM9P2, FSD1L, VNN3P, RP11-724O16.1, RP11-210N13.1, AFF2, RP11-313J2.1, PRIMPOL, PNISR, GEN1, DHX36, LONRF3, PDE6C, BANK1, MDM2, ZFYVE16, TRA2A, ZNF273,
CCDC138, MIER1, DNAJC24, AL356053.1, CCT6A3P, C8orf44, SPATA2P1, METTL18, CEP70, AMMECR1, THNSL1, ERICH3, RP1-7G5.5, TAS2R10, NFXL1, SIX4, AASDH, TRMT13, ZNF487, CPAP, BNIP3P26, STXBP6, TM4SF18, FCF1, TCEANC,
PRMT9, SFPQ, THOC1, POLI, TRIM34, AKAP19, RGPD3, AP005901.1, ASB4, RP11-611L7.2, BCKDHB, FANCL, CTD-2192J16.17, KIF3A, ZNF781, RP11-258C19.4, THAP2, ZNF277, ZNF732, FXR1, CEP57L1, GPR75, MZT1, FAM13C, KBTBD3
